# definitive erythrocyte differentiation

Organism: Gallus gallus
Source: Gene Ontology annotations
Aspect: biological process
Evidence codes: IEA electronic annotation

Erythrocyte differentiation which occurs as part of the process of definitive hemopoiesis.

Genes annotated directly (1):
- CDK5RAP3 (CDK5 regulatory subunit associated protein 3): involved in, IEA

Identifier: GO:0060318
Synonyms: definitive erythropoiesis; definitive RBC differentiation; definitive red blood cell differentiation
Parent terms: is a erythrocyte differentiation; part of definitive hemopoiesis
